Gene set: PC(16:0/20:4(8Z,11Z,14Z,17Z))
Species: Homo sapiens
Database: Harmonizome dataset HMDB Metabolites of Enzymes
Link: http://www.hmdb.ca/metabolites/HMDB07983
Set type: metabolite
Association: protein-metabolite associations by manual literature curation
Measurement: association by literature curation

Genes (77):
- CEPT1 (choline/ethanolamine phosphotransferase 1)
- PLA2G4E (phospholipase A2 group IVE)
- ATP8B3 (ATPase phospholipid transporting 8B3)
- PCYT1A (phosphate cytidylyltransferase 1A, choline)
- PLSCR3 (phospholipid scramblase 3)
- PITPNA (phosphatidylinositol transfer protein alpha)
- MOGAT2 (monoacylglycerol O-acyltransferase 2)
- ATP8B4 (ATPase phospholipid transporting 8B4 (putative))
- PCTP (phosphatidylcholine transfer protein)
- LPCAT2 (lysophosphatidylcholine acyltransferase 2)
- ATP8B1 (ATPase phospholipid transporting 8B1)
- LPCAT3 (lysophosphatidylcholine acyltransferase 3)
- BDH1 (3-hydroxybutyrate dehydrogenase 1)
- PLTP (phospholipid transfer protein)
- PLA2G6 (phospholipase A2 group VI)
- PITPNM3 (PITPNM family member 3)
- PLD1 (phospholipase D1)
- PLSCR5 (phospholipid scramblase family member 5)
- PLD6 (phospholipase D family member 6)
- PLA2G5 (phospholipase A2 group V)
- CLC (Charcot-Leyden crystal galectin)
- ATP8A1 (ATPase phospholipid transporting 8A1)
- ATP8B2 (ATPase phospholipid transporting 8B2)
- PLSCR2 (phospholipid scramblase 2)
- PLCD3 (phospholipase C delta 3)
- PLD4 (phospholipase D family member 4)
- PLA2G4C (phospholipase A2 group IVC)
- LRAT (lecithin retinol acyltransferase)
- PEMT (phosphatidylethanolamine N-methyltransferase)
- PLA2G2C (phospholipase A2 group IIC)
- PLA2G15 (phospholipase A2 group XV)
- SGMS1 (sphingomyelin synthase 1)
- ATP10B (ATPase phospholipid transporting 10B (putative))
- ABCB4 (ATP binding cassette subfamily B member 4)
- ATP10D (ATPase phospholipid transporting 10D (putative))
- PLD2 (phospholipase D2)
- PLA2G2E (phospholipase A2 group IIE)
- LCAT (lecithin-cholesterol acyltransferase)
- PLA2G4D (phospholipase A2 group IVD)
- ARFGAP1 (ARF GTPase activating protein 1)
- PLA2G3 (phospholipase A2 group III)
- ATP11B (ATPase phospholipid transporting 11B (putative))
- PITPNB (phosphatidylinositol transfer protein beta)
- ATP8A2 (ATPase phospholipid transporting 8A2)
- ATP10A (ATPase phospholipid transporting 10A (putative))
- PLA2G10 (phospholipase A2 group X)
- PLA2G2D (phospholipase A2 group IID)
- PLA2G1B (phospholipase A2 group IB)
- PLA2G12B (phospholipase A2 group XIIB)
- PLA2G4A (phospholipase A2 group IVA)
- PLA2G4F (phospholipase A2 group IVF)
- LYPLA2 (lysophospholipase 2)
- PNPLA6 (patatin like domain 6, lysophospholipase)
- PLA2G4B (phospholipase A2 group IVB)
- PLA2G2F (phospholipase A2 group IIF)
- PEBP1 (phosphatidylethanolamine binding protein 1)
- ATP11C (ATPase phospholipid transporting 11C (ATP11C blood group))
- CHKA (choline kinase alpha)
- PLA2G2A (phospholipase A2 group IIA)
- PLSCR1 (phospholipid scramblase 1)
- PLA2G12A (phospholipase A2 group XIIA)
- PLSCR4 (phospholipid scramblase 4)
- PLD3 (phospholipase D family member 3)
- LPCAT1 (lysophosphatidylcholine acyltransferase 1)
- PITPNM1 (phosphatidylinositol transfer protein membrane associated 1)
- PITPNM2 (phosphatidylinositol transfer protein membrane associated 2)
- SCGB1A1 (secretoglobin family 1A member 1)
- PLB1 (phospholipase B1)
- ATP11A (ATPase phospholipid transporting 11A)
- SGMS2 (sphingomyelin synthase 2)
- PEBP4 (phosphatidylethanolamine binding protein 4)
- ATP9A (ATPase phospholipid transporting 9A)
- PTDSS1 (phosphatidylserine synthase 1)
- APOA5 (apolipoprotein A5)
- LYPLA1 (lysophospholipase 1)
- PCYT1B (phosphate cytidylyltransferase 1B, choline)
- CHPT1 (choline phosphotransferase 1)
